# HP_SHORT_MIDDLE_PHALANX_OF_THE_2ND_FINGER

Organism: Homo sapiens
Source: MSigDB 2026.2.Hs, Human Phenotype Ontology

Short middle phalanx of the 2nd finger. Hypoplasia (congenital reduction in size) of the middle phalanx of the second finger, also known as the index finger. [https://orcid.org/0009-0006-4530-3154]

Members (9):
- MYCN (MYCN proto-oncogene, bHLH transcription factor)
- INTU (inturned planar cell polarity protein)
- HOXD13 (homeobox D13)
- ERF (ETS2 repressor factor)
- SRCAP (Snf2 related CREBBP activator protein)
- ZRSR2 (zinc finger CCCH-type, RNA binding motif and serine/arginine rich 2)
- GDF5 (growth differentiation factor 5)
- TBX5 (T-box transcription factor 5)
- RUNX2 (RUNX family transcription factor 2)

Exact source: HP:0009577
